Organism: Mycobacterium tuberculosis H37Rv
Source: iModulonDB, dataset modulome
Method: independent component analysis of an RNA expression compendium
Expression variance explained: 0.24%

Member genes:
- Rv0601c: two component sensor kinase HK2 [Signal transduction mechanisms]
- Rv1051c: hypothetical protein [Transcription]
- Rv1228a: hypothetical protein [Function unknown]
- Rv1805c: hypothetical protein
- Rv2451: hypothetical protein
- Rv2654c: antitoxin
- Rv2660c: hypothetical protein
- Rv2661c: hypothetical protein
- Rv2706c: hypothetical protein

iModulon: SG_9 iModulon
Function: Single Gene iModulon 9
Category: Single Gene
Overlap with the known regulon: precision 0%, recall 0%
